Organism: Caenorhabditis elegans
Source: WormEnrichr library GO Biological Process 2018
Set type: genes annotated to a Gene Ontology biological process

Genes (11):
- csq-1 (Calsequestrin)
- T04B8.5 (Solute carrier family 12 member 9)
- nkcc-1 (Solute carrier family 12 member 1;Solute carrier family 12 member 9)
- letm-1 (Mitochondrial proton/calcium exchanger protein)
- cnnm-1 (Metal transporter cnnm-1)
- kcc-2 (K+/Cl-Cotransporter)
- B0303.11 (Solute carrier family 12 protein B0303.11)
- F30F8.9 (Letm1 RBD domain-containing protein)
- F10E7.9 (Amino acid permease/ SLC12A domain-containing protein)
- kcc-1 (K+/Cl-Cotransporter;Solute carrier family 12 member 6)
- kcc-3 (Amino acid permease;Potassium/chloride cotransporter 3)

Gene list: metal ion homeostasis (GO:0055065)
